Set: calcium channel inhibitor activity
Species: Homo sapiens
Database: Harmonizome dataset GO Molecular Function Annotations 2023
Description: Stops, prevents, or reduces the activity of a calcium channel. (Gene Ontology, GO_0019855)
Link: http://amigo.geneontology.org/amigo/term/GO:0019855
Set type: molecular function
Association: gene-molecular function associations from curated gene annotations
Measurement: association by literature curation

Genes (11):
- ITPR1 (inositol 1,4,5-trisphosphate receptor type 1)
- CALM1 (calmodulin 1)
- SLC30A1 (solute carrier family 30 member 1)
- CALM2 (calmodulin 2)
- PHPT1 (phosphohistidine phosphatase 1)
- TNNI3 (troponin I3, cardiac type)
- FKBP1B (FKBP prolyl isomerase 1B)
- MCUB (mitochondrial calcium uniporter dominant negative subunit beta)
- PACSIN3 (protein kinase C and casein kinase substrate in neurons 3)
- AMBP (alpha-1-microglobulin/bikunin precursor)
- FKBP1A (FKBP prolyl isomerase 1A)
